Organism: Candida dubliniensis CD36
Source: Gene Ontology annotations
Aspect: biological process
Evidence codes: IEA electronic annotation

Genes annotated directly (3):
- CD36_32280 (uncharacterized protein): acts upstream of or within, IEA
- TUB2 (beta-1 tubulin): acts upstream of or within, IEA
- TUB1 (alpha-tubulin): acts upstream of or within, IEA

GO term: nuclear migration by microtubule mediated pushing forces
The directed movement of the nucleus by pushing forces exerted by polymerization of backward-extending microtubules.
Identifier: GO:0098863
Parent terms: is a nuclear migration; is a microtubule polymerization based movement; is a microtubule-based transport
